# ZNF300 (zinc finger protein 300)

Organism: Homo sapiens
Source: ChEA3 tissue library, all tissues
Content: genes co-expressed with the factor in samples of this tissue

Co-expressed genes (300):
MLLT11, NREP, TUBB2B, ATAT1, VSTM2A, RP11-746M1.2, GSTA4, RP11-17M15.2, MAGED4B, MATCAP1, CRMP1, KLHL7, WDR48, DLX1, GNG2, REEP1, FEZ1, PIGUP1, JPT1, MRFAP1L1, RTN1, NOVA1, RP11-106M3.5, RP11-250H24.6, ROBO1,
YWHAQ, MARCHF6, ZNF540, FNBP1L, CEP170, LHFPL3, SMARCE1, EPHA5, MAP2, RPL12P47, WSB1, HMGN1, DPYSL5, GDAP1, RIPPLY2, ATAD1, HSDL1, TMTC4, CICP3, RP11-14I17.1, FXYD6, TUBA1A, CXADR, SLC32A1, MAPK10,
PGAP1, RO60, MAPK8, PCDHB12, DLX2, CSRNP3, CBX5, DLX6, ZNF737, RUFY3, PJA1, SP9, IP6K2, ATXN7L3B, TUBB3, DLX5, DPYSL2, PAK5, SPIN1, MACROH2A2, FAM90A11, ZNF708, RP11-15K19.2, BRD3, SLITRK1,
SOX11, BLCAP, ZNF790, ELAVL2, SEMA6D, RBFOX2, ZNF253, ST8SIA2, NEXMIF, PTBP2, GGT3P, FAM110B, NRXN3, PAFAH1B3, TRO, DISP3, TUBB, SLC6A15, MAGED1, TMEM35A, ADD2, ZNF566, DRAXIN, STMN1, TUBB2A,
CCNJ, PCDHB2, SSBP2, STOX2, CD200, MSANTD3-TMEFF1, PPFIA2, GAD1, FZD3, ENAH, HNRNPDL, ELAVL4, SOX4, ZNF627, LRCH2, ZNF260, AC073264.6, TAGLN3, NOL4L, SLC16A14, TMEM198, CADM1, KIF3A, ZNF649, NUDT21,
KMT2E, DAB1, INA, TCF4, POU3F3, TUBB2BP1, MTF2, POU6F1, PKIA, ST8SIA5, SLC16A9, GALNT14, CD24, CDH2, GRIA1, ERCC6L2, PFN2, KCNH8, NCBP2, SRGAP3, SLC25A36, KIDINS220, ANKRD46, WASF1, SRP9,
TMSB15A, KIFAP3, LRRTM2, CTD-3006G17.2, TCEAL7, NBEA, RP11-258C19.4, TIA1, KLC1, ZNF195, NAP1L3, RP1-37E16.12, RP11-533K9.3, SCN3A, CSRNP2, DCLK2, RP11-849F2.7, NUDT11, ZFP28, JAKMIP2, BTF3L4, AASDHPPT, AC026369.1, USP33, SLC6A1,
ZFP1, AC007906.1, HNRNPH3, TRIM36, DYNC1LI1, RCN2, RUNX1T1, PCDHA2, ABI2, NOL4, GDAP1L1, DYNC1I2, PCDHA6, ZFHX4, POU3F4, AKAP7, CTNNA2, RP11-242D8.2, CDH7, ACTL6B, POU2F1, RBBP9, CLASP2, SERINC1, DCX,
ZNF714, PARP2, C14orf132, RP1-290F12.3, SLC30A9, FAN1, EID1, CCDC88A, PCDHB18P, H3-3B, MYT1L, AZIN1, BRINP2, ZNF248, PDCL, ARMH4, GET1, PXYLP1, RBM18, MORN4, PGM2L1, ZC4H2, RP11-927P21.12, RIC3, ZC2HC1A,
HDAC2, MARCHF5, CEP170P1, BTBD10, ZSCAN12, NCAM1, EXOC5, ZNF670, UBE2E3, ZNF138, CACFD1, MAGED4, SESTD1, EFCAB5, RP11-539G18.1, ZNF674, HNRNPR, NUDT10, DDX5, RP11-208G20.2, CTB-50E14.5, ZNF709, SIAH3, FAM13C, CCDC112,
CCNT2, TTC3, WNK3, ATCAY, EIF1B, TXNDC16, KLF7, DNAJC18, PSMC6, H3-3A, FBXO21, WDR47, RUFY2, SGIP1, HMGN2P15, MAGED2, AC090774.2, TPGS2, CDK5R1, PHF6, ZNF117, SANBR, VBP1, KLHL25, UBE2V2,
ZNF738, SMARCAD1, RGS17, MPP2, FAM90A2P, ISOC1, RNF182, ENO2, PPP2R2B, ELOVL4, LRRC49, ZNF226, ZNF502, SETBP1, USP11, SMIM18, PTPDC1, RNF2, ZNF160, SLC9A6, ZNF804B, ACTR10, THSD7A, TRBV26OR9-2, ZNF197
